Gene set: PMC10542901__F1
Species: Homo sapiens
Database: Harmonizome dataset PFOCR Pathway Figure Associations 2024
Description: Endothelium as initiator and target of type I IFN responses (Pathway Figure Optical Character Recognition, )
Study: PMC10542901
Link: https://pfocr.wikipathways.org/figures/PMC10542901__F1.html
Set type: pathway
Association: protein-pathway associations extracted from figures in published literature
Measurement: association by literature curation

Genes (10):
- CXCL10 (C-X-C motif chemokine ligand 10)
- CGAS (cyclic GMP-AMP synthase)
- IRF1 (interferon regulatory factor 1)
- STAT1 (signal transducer and activator of transcription 1)
- TBK1 (TANK binding kinase 1)
- TNF (tumor necrosis factor)
- IRF3 (interferon regulatory factor 3)
- IRF9 (interferon regulatory factor 9)
- STAT2 (signal transducer and activator of transcription 2)
- CAT (catalase)
